# molybdopterin adenylyltransferase activity

Organism: Escherichia coli K-12
Source: Gene Ontology annotations
Aspect: molecular function
Evidence codes: IBA biological aspect of ancestor; IDA direct assay; IEA electronic annotation

Catalysis of the reaction ATP + molybdopterin = diphosphate + adenylyl-molybdopterin.

Genes annotated directly (1):
- mog (molybdopterin adenylyltransferase): enables, IDA PMID:15632135; IEA; IBA

Identifier: GO:0061598
Parent terms: is a adenylyltransferase activity
